Organism: Homo sapiens
Source: Harmonizome dataset GeneRIF Biological Term Annotations
Set type: biological term
Association: gene-biological term associations from literature-supported statements describing functions of genes
Measurement: association by literature curation

Genes (31):
- ACTA2 (actin alpha 2, smooth muscle)
- CACNA1F (calcium voltage-gated channel subunit alpha1 F)
- CFTR (CF transmembrane conductance regulator)
- COL1A1 (collagen type I alpha 1 chain)
- CYP1B1 (cytochrome P450 family 1 subfamily B member 1)
- FLT1 (fms related receptor tyrosine kinase 1)
- FOXC1 (forkhead box C1)
- GATA3 (GATA binding protein 3)
- GLI1 (GLI family zinc finger 1)
- HNF1B (HNF1 homeobox B)
- HOXA1 (homeobox A1)
- ITGA2B (integrin subunit alpha 2b)
- KDR (kinase insert domain receptor)
- LBR (lamin B receptor)
- LDOC1 (LDOC1 regulator of NFKB signaling)
- LGI1 (leucine rich glioma inactivated 1)
- MAF (MAF bZIP transcription factor)
- MIPOL1 (mirror-image polydactyly 1)
- MSX2 (msh homeobox 2)
- MYH7 (myosin heavy chain 7)
- MYH9 (myosin heavy chain 9)
- NBAS (NBAS subunit of NRZ tethering complex)
- PARP1 (poly(ADP-ribose) polymerase 1)
- PAX6 (paired box 6)
- PIK3R1 (phosphoinositide-3-kinase regulatory subunit 1)
- PITX2 (paired like homeodomain 2)
- PORCN (porcupine O-acyltransferase)
- SHOX (SHOX homeobox)
- SOX3 (SRY-box transcription factor 3)
- TGFBI (transforming growth factor beta induced)
- XCE (X chromosome controlling element)

Gene set: anomaly
